Organism: Homo sapiens
Source: ChEA3 tissue library, circulatory
Content: genes co-expressed with the factor in samples of this tissue

Co-expressed genes (300):
RP11-731D1.3, RPSAP65, RP13-644M16.5, NTMT2, BEAN1, COX5BP7, PTPN3, OTULIN, AC138645.1, RP11-350O14.18, KRT8P15, CLMN, SRD5A1, UNGP3, GABRD, RP11-504P24.3, RP1-153P14.3, PLEKHG3, SCART1, ADAM32, RP11-539G18.1, RDH16, CNGB3, RP11-788A1.1, POU2F1,
CPSF6, SPATC1, DGCR5, CCL28, MACROD2, SZT2, FAM135A, AMN1, RAB3IP, NFAT5, RP11-157K17.5, ZNF789, RP5-1021I20.4, GOLGA2P5, KCNB1, BCAS4, PRR5-ARHGAP8, CYP27C1, MALT1, ZNF235, DDX18P1, KCNJ13, SYN3, MRPS30, MKLN1,
CCDC148, CTC-260E6.12, MTND4P32, PSMD10P1, IGSF3, RBM28, RBM33, ARL17A, GAPDHP49, ASCC1, ADGB, ACSM2A, B4GALNT2, GPSM2, KCNT2, MACROH2A1, PAXIP1, ZNF529, SPATA6L, DNHD1, CHPT1, SPMAP2, ERAS, KRT18P57, ASB4,
RP11-303G3.6, OCLN, NXNL2, DNAJC19P5, STARD9, DDHD1, CEP95, MUC20, XRCC2, ZDHHC15, MTND1P32, RP3-415N12.1, DIP2C-AS1, ZBTB25, BCAS2P2, TEX35, IL22RA1, RP11-275F13.3, GRK3, DSC2, EFCAB13, RCOR3, EFHC1, DGKH, LHFPL5,
RP3-509L4.3, CCDC125, WDR59, AP000769.1, ZNF736, ZNF207, SCGB2B2, LASP1NB, UGT1A7, MAK, RP5-1073F15.1, SRSF12, TET1, ZNF442, TIMM23B, RASEF, PRKAG2, L2HGDH, SLC25A36, GRIA1, ZNF233, NKTR, CECR7, ZNF728, LPP,
AC024560.3, FBXO42, CYP46A1, SMAD2, GLB1L3, ATP8A2P2, ZNF264, ATG10, IGFL4, RP11-96J19.1, ANKLE1, NF1, AC004004.2, TAS2R38, FGF13, ACTR3B, ZNF471, RLIMP1, CYB5R5, TAS2R62P, PTBP2, MTRFR, RP11-182I10.2, CCDC171, TMEM14EP,
CALB1, GALR1, RP11-646I6.3, POU5F2, LNPEP, QPRT, HMGB1P35, RPAP2, ATP10B, SFT2D2, NOPCHAP1, ANGPTL3, CCDC169, ABCA10, UBN2, ZBTB44, LRRC25, ERVW-1, ADGRL3, TRAPPC3L, SYT15, PKHD1, NDUFB10P2, BMS1P1, KLRD1,
CFLAR, IQCF3, RP1-168P16.3, AP002962.1, AGO3, ATOH7, ACY3, BX004987.1, SPATA6, PCDHA4, CENPUP2, PHC3, SERPINA10, NPEPPS, OGFRL1, UGT8, VNN3P, N4BP2L2, OMG, FAM47E, TIGD1, AC004980.8, TPH2, IFNW1, SMG1,
NUDT16L2P, RP11-33B1.1, KLF8, ALDH5A1, AL590762.10, SOX5, TPM3P9, ZNF320, ABCC6, RP11-370I10.4, ARL17B, KMT2C, BRWD1, PFKFB2, RP1-224A6.8, NOBOX, RP5-1049G16.4, RNPC3, FIGN, TC2N, CAPS2, ZNF347, CTD-2554C21.2, RP11-225N10.3, C2orf81,
TMEM229B, ZNF808, SMG1P1, EYS, AC002400.1, ARID1B, CYB5R4, PDE6A, UNC13C, SNX18P3, TEC, ZNF875, CLN5, GPR155, WTIP, LRRTM1, CTD-2311M21.2, ABO, SPDYE5, TMC2, ZNF549, RP11-486B10.4, KIAA0825, MBD5, KCNV1,
TRIM33, AKR1B15, CFAP47, SETMAR, RBM11, ZNF37A, MTCYBP2, MAP3K2, PRR23D2, AC073333.1, CBX5P1, RP11-536C10.17, BMS1P17, MRE11, ZMYM6, RP11-453N18.1, TUT4, RP11-448K10.1, KRR1P1, CTC-457E21.10, PGBD2, ZNF154, NOTCH2NLA, LOC100421166, DENND6A,
ZNF445, TMEM97P1, CYP4F11, RP11-568G11.4, SLC5A3, TFDP2, AC063976.7, FOXO3, GTF2IP7, LINC02898, MAPKAPK5, AC092384.1, CCDC144A, CRLF3, CHP2, RP11-749H20.3, GPR50, CCDC30, SNRPGP18, INO80D, C9orf72, CCDC122, RP11-288K12.1, C4BPB, DPH6

Transcription factor: GCM2 (GCM transcription factor 2)
